# ZBTB41 (zinc finger and BTB domain containing 41)

Organism: Homo sapiens
Source: ChEA3 tissue library, pancreas
Content: genes co-expressed with the factor in samples of this tissue

Co-expressed genes (300):
SKIC3, LNPK, LMBRD2, FNDC3A, ATP6V1A, ZNF252P, ZFYVE9, HCFC2, CNTN1, SLC39A9, ZZZ3, EDEM3, SCAMP1, RAB3GAP1, SLC7A2, RAB3GAP2, NUDT12, ZDHHC2, NECAP1, CPNE3, KLHDC10, KCNB2, STXBP5, UBR3, WASHC4,
APPBP2, MTMR7, ABCD3, RADX, STAM2, ATP10D, UBR1, CHM, RANBP6, ANKEF1, PEG3, AFTPH, GOLM2, WDR7, USO1, WDR47, LNPEP, ARFIP1, NBEA, TMED8, ETNK1, SMAD4, PAM, PTEN, TRAPPC8,
CHUK, RPRD1A, ATF2, ARFGEF2, GPR180, DMXL1, FBXL4, PJA2, PNMA2, SNX13, MBOAT4, CLCN3, PRKAR1A, ENPP4, MGAT4A, CASD1, AKAP11, EML5, NOL4, GPR158, MTMR6, KIDINS220, COPB1, SEC22B, LIG4,
VPS41, EXOC8, ZNF24, FOCAD, FAN1, HOOK1, ANO5, DCTN4, NAP1L3, SYT4, NR3C2, EPB41L5, GLS, TRIM23, FAM135A, COG6, NSF, EFR3A, DENND4C, SRBD1, PPP1CB, MIGA1, ZNF132, FSTL5, CPD,
PLPPR4, NALCN, TMEM263, GFPT1, MEI4, ELP1, DNAJC6, UBE2W, MSANTD4, DMXL2, LCORL, ZDHHC21, RANBP2, PREPL, SNAP91, CSRNP3, CLOCK, SEC23B, PAK3, ZHX1, SLC22A15, TSPYL5, LRP11, CHRNB2, PDE4DIP,
CAND1, RIN2, MAP3K15, FAM171B, SLC25A46, TTBK2, VPS54, SLC4A10, MON2, SPART, ZNF468, SLC16A9, CPE, SLC35A5, ZMYND11, IBTK, FEM1B, LIN7C, HEATR5B, RNF180, UBE3C, CERS6, CAPN7, NEBL, NRCAM,
DNAJC3, RAB9B, PPM1H, CYP51A1, ATP6V1B2, RRAGD, FBXO3, VWA5A, SLC17A5, DIRAS2, DYRK3, UFL1, SLC9A6, RP11-407N17.3, NAP1L2, ARL1, NLGN1, KL, SUCO, FAM20B, ATP7A, TMEM178B, SH3GL2, COG3, FBXL5,
SNX14, SSR1, KIF3B, KLHL2, TMOD2, HMGCLL1, PIGN, CLTC, ICE2, PNMA8A, CD46, PPM1K, CLASP2, ECPAS, MAP3K4, UNC79, CACNA1B, TP53BP1, GZF1, DIP2B, ENPP2, RCAN3, NEXMIF, FBXL17, MFAP3,
SLC2A13, ZNF81, TTC39A, FAM169A, LPGAT1, RGS22, MEGF9, MANEA, TRPM7, DNAJB14, ZDHHC17, POLK, ASTN1, TMEM236, PCDHAC2, ZBTB6, SSTR3, SLC30A9, SLC30A8, CMTR2, KLHL9, G3BP2, EXOC2, IFT70A, GRK3,
GABRB3, PRRC1, SETX, TMED7, GPR27, LMAN1, SCG2, NPTN, EIF4B, CANX, SIK2, TRIM2, NBAS, SPOPL, ZNF770, NRXN1, POLR2B, COPB2, MIER3, ARFGEF3, RRM2B, RP11-553K23.2, PARM1, PAFAH1B1, KBTBD7,
MIB1, GPRASP2, ZNF420, BTRC, C6orf89, ZYG11B, ATP8A1, SACM1L, EXOC5, SLC38A4, SRP54, PPM1E, BLTP1, DZIP3, DOP1A, ATF6, CTNNA2, OCRL, DHFR2, THNSL1, SLC35F5, CYP2U1, PLCL2, SLC7A14, ACTR8,
CLCN4, TAPT1, MARCHF7, APH1B, SEC31A, ATP9A, BMI1, ZNF510, ENSA, CD99L2, STXBP5L, GOPC, ACLY, TRAPPC11, HS6ST3, NCKAP1, TMX4, FITM2, FBXO38, PEG10, GSR, RALGAPA1, USP34, ASXL3, ZNF28
